Set: Phencyclidine-Related Disorders
Species: Homo sapiens
Database: Harmonizome dataset DisGeNET Gene-Disease Associations
Link: https://www.disgenet.org/browser/0/1/0/C0236742
Set type: disease
Association: gene-disease associations curated from genetic association studies
Measurement: genetic association by data aggregation from genome-wide association and other genetic association studies

Genes (7):
- APOL2 (apolipoprotein L2)
- CALM1 (calmodulin 1)
- CALM2 (calmodulin 2)
- CAMK2B (calcium/calmodulin dependent protein kinase II beta)
- FDFT1 (farnesyl-diphosphate farnesyltransferase 1)
- GCC1 (GRIP and coiled-coil domain containing 1)
- SCARB1 (scavenger receptor class B member 1)
